MPS-1-IN-1
Homo sapiens, KEA3, KinomeScan library

Content: kinases bound by a drug in KINOMEscan assays

Kinases bound (37):
- MAPK7 (mitogen-activated protein kinase 7)
- MYO3B (myosin IIIB)
- INSRR (insulin receptor related receptor)
- PTK2 (protein tyrosine kinase 2)
- ROS1 (ROS proto-oncogene 1, receptor tyrosine kinase)
- RPS6KA1 (ribosomal protein S6 kinase A1)
- ULK1 (unc-51 like autophagy activating kinase 1)
- FLT3 (fms related receptor tyrosine kinase 3)
- MAPK8 (mitogen-activated protein kinase 8)
- MP2K4
- NUAK2 (NUAK family kinase 2)
- RPS6KA2 (ribosomal protein S6 kinase A2)
- LTK (leukocyte receptor tyrosine kinase)
- MK01
- PTK2B (protein tyrosine kinase 2 beta)
- GAK (cyclin G associated kinase)
- CLK4 (CDC like kinase 4)
- ULK2 (unc-51 like autophagy activating kinase 2)
- ALK (ALK receptor tyrosine kinase)
- TNK2 (tyrosine kinase non receptor 2)
- MP2K3
- MARK4 (microtubule affinity regulating kinase 4)
- STK33 (serine/threonine kinase 33)
- FER (FER tyrosine kinase)
- MAPK10 (mitogen-activated protein kinase 10)
- CLK2 (CDC like kinase 2)
- TAOK1 (TAO kinase 1)
- CLK1 (CDC like kinase 1)
- TNK1 (tyrosine kinase non receptor 1)
- RIOK3 (RIO kinase 3)
- TTK (TTK protein kinase)
- AXL (AXL receptor tyrosine kinase)
- INSR (insulin receptor)
- MERTK (MER proto-oncogene, tyrosine kinase)
- MP2K6
- MK03
- IGF1R (insulin like growth factor 1 receptor)
